Organism: Homo sapiens
Source: Harmonizome dataset GO Biological Process Annotations
Set type: biological process
Association: gene-biological process associations from curated gene annotations
Measurement: association by literature curation

Genes (70):
ABI1 ABL1 ACTB ACTG1 ACTR2 ACTR3 ARPC1A ARPC2 ARPC3 ARPC5 BAIAP2 BRK1 CD247 CD3G CDC42 CFL1 CRK CYFIP2 DOCK1 ELMO1 ELMO2 FCGR1A FCGR2A FCGR3A FGR
FYN GRB2 HCK HSP90AA1 HSP90AB1 ITPR1 ITPR2 ITPR3 LIMK1 LYN MAPK1 MAPK3 MYH2 MYO10 MYO1C MYO1G NCK1 NCKAP1 NCKIPSD PAK1 PIK3CA PIK3CB PIK3R1 PIK3R2 PLA2G6
PLCG1 PLCG2 PLD2 PLPP4 PRKCD PRKCE PTK2 RAC1 SRC SYK VAV1 VAV2 VAV3 WAS WASF2 WASL WIPF1 WIPF2 WIPF3 YES1

Set: immune response-regulating cell surface receptor signaling pathway involved in phagocytosis
An immune response-regulating cell surface receptor signaling pathway that contributes to the endocytic engulfment of external particulate material by phagocytes. (Gene Ontology, GO_0002433)
Link: http://amigo.geneontology.org/amigo/term/GO:0002433
